# spastic ataxia 3

Organism: Xenopus tropicalis
Source: Alliance of Genome Resources disease annotations
Evidence codes: IEA electronic annotation

A spastic ataxia that is characterized by cerebellar ataxia, spasticity, hyperreflexia, urinary urgency and dysarthria, has material basis in homozygous or compound heterozygous complex genomic rearrangements involving the MARS2 gene on chromosome 2q33.

Associated genes (1):
- mars2 (methionyl-tRNA synthetase 2, mitochondrial): implicated via orthology, IEA based on MARS2 (Hsa)

Identifier: DOID:0050942
Synonyms: ARSAL; autosomal recessive spastic ataxia; Autosomal Recessive Spastic Ataxia With Leukoencephalopathy; spastic ataxia 3, autosomal recessive; SPAX3
Parent terms: is a autosomal recessive disease; is a spastic ataxia; is a hereditary spastic paraplegia; is a Leukoencephalopathies
